# CCR6 chemokine receptor binding

Organism: Macaca mulatta
Source: Gene Ontology annotations
Aspect: molecular function
Evidence codes: IBA biological aspect of ancestor; IEA electronic annotation; ISS sequence or structural similarity

Binding to a CCR6 chemokine receptor.

Genes annotated directly (2):
- DEFB1 (defensin beta 1): enables, IBA; IEA; ISS
- DEFB4 (b-defensin2-like): enables, IBA; ISS

Genes annotated directly: enables, IBA (8):
LOC707363, LOC114680396, LOC114676064, DEFB114, LOC114675435, LOC694235, LOC693962, DEFB130B

Identifier: GO:0031731
Synonyms: LARC receptor binding
Parent terms: is a CCR chemokine receptor binding
